Transcription factor: PBX1 (PBX homeobox 1)
Species: Homo sapiens
Database: ChEA3, ARCHS4 co-expression library
Content: the 300 genes whose expression follows the factor's most closely across public RNA-seq samples

Co-expressed genes (300):
GAP43 STMN2 NCAM1 CELF4 BASP1 AUTS2 KIAA0408 EBF3 NCALD NREP PGM2L1 DPYSL3 ELAVL2 RBFOX2 MSANTD3-TMEFF1 ABI2 LSAMP ZNF532 MAP2 CSRNP3 KIDINS220 PTPRD SCN3A RUFY3 MAPT
NSG2 KPNA5 DCLK1 TMEM178B KIF1B MAP1B TRIM2 ZNF445 ADGRL3 ATP9A KCNJ6 TUBA1A ELAVL4 FGF13 FNBP1L POU3F2 KIAA1549 ZC2HC1A TUBB2B CRMP1 XKR4 NBEA ANK3 VANGL2 EN2
STMN1 SEPTIN3 TOX3 TBC1D8B ACVR2B RUNX1T1 MAP6 ZNF385D DCX FZD3 TTC3 NKAIN1 ST8SIA2 ARL10 KIF5C ATP8A2 NMNAT2 BTBD9 ZFHX4 CXXC4 MYEF2 DPYSL2 MAGI1 PAK3 STOX2
CLASP2 ZBTB20 CADM1 XPR1 TMEFF1 ANK2 RAB3C PKIA FAT3 DCLK2 AGAP1 RPAP2 ERC2 SBK1 CAMTA1 GTF2IP1 CAMK2N1 CACNG7 FAXC LRRN1 CTNND2 PLXNA4 KALRN NOVA1 GPM6A
DPYSL5 MYT1L LMO4 STMN4 NTM CECR2 SESTD1 MARCKSL1 ZNF704 INTU BPTF UBE2QL1 ELAVL3 GSK3B CDK5R1 SENP7 MIPOL1 KIF21A CCNI SHISA9 NTRK3 SOX4 MGAT4C ZNF608 CTNNA2
SRCIN1 NEDD4 PEG10 EN1 NLGN4X PPP2R2B GPC2 EPHA5 GABRB3 GPR137C GLRA2 PLEKHA5 ORC4 DRAXIN CASK PTPRS BMPR2 TCAF1 NALF1 ADGRL2 ARHGAP21 LRRC49 MAGI2 TENM4 NEO1
AFDN FOXA2 PFN1 IRGQ ZNF423 ASTN2 CDH2 ASXL3 DDC KLHL1 ROBO2 CLIC1 PCDHA4 SEMA6A WDPCP SLC4A8 RTN4 BEX5 FRK NEGR1 SEZ6L2 CHL1 PPM1L ARHGEF9 SOBP
CCDC88A CEP170 DENND5B KIAA1328 MARK1 ODF2L INA REEP1 RND2 CELF5 TNRC6B CYBA FSIP2 ANKRD50 SYT13 NEXMIF GPR173 CSMD2 FARP1 PAK5 ADAMTSL3 TMEM132B GNAO1 NRXN3 SOX11
GNAQ RTN1 GFRA1 ROBO1 MN1 NF1 PIK3R3 TAOK1 TTC7B RGMA CCDC184 ADD2 ZNF618 TUB MLLT11 DOCK7 ARK2C MAPK10 PGAP1 ZNF91 PPFIA2 CAMSAP2 TMSB10 LMAN2 RAC2
NOVA2 LMX1B INPP5F MPDZ LCP1 CBX5 GJC1 ATCAY TMEFF2 CDON KIF3C LPP CD24 ZNF793 PPP1R12B LRCH2 TCEAL7 AKAP6 TNKS ABCC9 NPAS3 ATXN3 IGSF3 HCLS1 TCEAL5
BRSK2 ENAH MEX3A OPHN1 WASF3 FUT9 GNG3 NSG1 OAZ1 MYDGF CACHD1 SFT2D2 LAPTM5 RASAL2 PRR13 CHRNA7 ELF4 SCN3B SNRPB EMP3 SALL2 EIF4G3 MTCL2 TSPO CD53
MT-ATP8 MSI2 DCHS1 PHF21B CSK ZNF462 CHRNA4 TAGLN3 LARGE1 COPG2 ADGRL1 TAC4 HLA-A SV2A TANC2 NUDT3 RSF1 CACNA2D1 PTPRG NEDD4L MYH10 PLP2 PTPRO POU3F4 BEX1
